Organism: Homo sapiens
Source: Enrichr library Enrichr Users Contributed Lists 2020
Set type: gene lists contributed by users
Resource: https://maayanlab.cloud/Enrichr

Up-regulated or higher (36):
- ARC (activity regulated cytoskeleton associated protein)
- ARRDC3 (arrestin domain containing 3)
- ATF3 (activating transcription factor 3)
- BHLHE40 (basic helix-loop-helix family member e40)
- BHLHE41 (basic helix-loop-helix family member e41)
- BTG1 (BTG anti-proliferation factor 1)
- CEBPB (CCAAT enhancer binding protein beta)
- CHIC2 (cysteine rich hydrophobic domain 2)
- CREBRF (CREB3 regulatory factor)
- DDIT3 (DNA damage inducible transcript 3)
- DDIT4 (DNA damage inducible transcript 4)
- FEM1C (fem-1 homolog C)
- FOS (Fos proto-oncogene, AP-1 transcription factor subunit)
- FOSB (FosB proto-oncogene, AP-1 transcription factor subunit)
- GADD45A (growth arrest and DNA damage inducible alpha)
- GADD45B (growth arrest and DNA damage inducible beta)
- GPCPD1 (glycerophosphocholine phosphodiesterase 1)
- HES1 (hes family bHLH transcription factor 1)
- JUN (Jun proto-oncogene, AP-1 transcription factor subunit)
- KLF10 (KLF transcription factor 10)
- KLF5 (KLF transcription factor 5)
- MAFF (MAF bZIP transcription factor F)
- MXD1 (MAX dimerization protein 1)
- NAMPT (nicotinamide phosphoribosyltransferase)
- NFIL3 (nuclear factor, interleukin 3 regulated)
- NR4A3 (nuclear receptor subfamily 4 group A member 3)
- PIGA (phosphatidylinositol glycan anchor biosynthesis class A)
- PMAIP1 (phorbol-12-myristate-13-acetate-induced protein 1)
- PPP1R15A (protein phosphatase 1 regulatory subunit 15A)
- PTGS2 (prostaglandin-endoperoxide synthase 2)
- RASD1 (ras related dexamethasone induced 1)
- RLF (RLF zinc finger)
- SERTAD2 (SERTA domain containing 2)
- SLC12A6 (solute carrier family 12 member 6)
- SLC30A1 (solute carrier family 30 member 1)
- ZNF654 (zinc finger protein 654)

Set: SARS-COV-2-S3-5-UP NSC319726
